Organism: Macaca mulatta
Source: Gene Ontology annotations
Aspect: molecular function
Evidence codes: IBA biological aspect of ancestor

Genes annotated directly (1):
- ABO (ABO, alpha 1-3-N-acetylgalactosaminyltransferase and alpha 1-3-galactosyltransferase): enables, IBA

GO term: glycoprotein-fucosylgalactoside alpha-N-acetylgalactosaminyltransferase activity
Catalysis of the reaction: UDP-N-acetyl-D-galactosamine + glycoprotein-alpha-L-fucosyl-(1,2)-D-galactose = UDP + glycoprotein-N-acetyl-alpha-D-galactosaminyl-(1,3)-(alpha-L-fucosyl-(1,2))-D-galactose.
Identifier: GO:0004380
Parent terms: is a acetylgalactosaminyltransferase activity; is a catalytic activity, acting on a glycoprotein
